hsa-miR-424-3p
Homo sapiens, DIANA-TarBase v9

Targets supported by HITS-CLIP (139):
IL1RAPL1, TBR1, EIF4G3, DHX40, MAT2A, PPP2R5C, REEP3, TECPR2, SLC25A6, LRRN1, ENSG00000283765, GAPVD1, ENSG00000262304, MED13, LRIF1, CCDC6, ENSG00000198211, PRKCA, SRSF7, EPHX1, PI15, XPO6, BSN, BLM, SLC30A1,
ZNF574, TPK1, B4GALT5, FUT8, KNTC1, ADIPOR2, ARFGEF2, MICOS10, SLX4IP, ZMYM2, NIN, TASOR2, TOMM70, MSI2, METAP2, TMEM131, LRRTM2, REEP5, CADPS, RAB23, ZFHX3, XPO1, RAB8B, ARPC1A, ZFR,
ENSG00000284292, UNC119B, TIMP2, ATF7IP, MCU, PSMA4, TMEM64, LIN54, CDC73, MSX2, NDUFS1, SURF4, RNF19A, GLS, CSDE1, TMPO, CHCHD3, MAML2, PDCD4, GNAQ, VPS36, HSPA14, TP53INP1, RAC1, SEMA4F,
RDH11, LMO7, GDA, CCDC126, COLGALT1, SHPK, BTBD7, WDR3, CEP192, EFTUD2, DMPK, HOXC10, MYO5C, NR3C2, FRS2, PRSS12, NUAK1, KCNN2, MSL2, PARL, CTNNA1, EZH2, CYFIP1, TAOK1, SEC63,
CNN3, FAM199X, ZBTB1, LEPROTL1, USP48, FGFR2, LTN1, LAPTM4A, GOLIM4, VGLL4, SIPA1L2, QARS1, OPA1, PLEKHA4, YIF1B, CACNA2D1, ATRIP, MBTPS1, FERRY3, KCTD6, LATS2, FBXW8, RGS14, GBA1, ATP2B1,
CDC23, EFNB2, RBMS1, UGCG, GANAB, NUFIP1, TAF9B, MRPS26, COPB2, FNDC3B, KLHL7, FZD6, ARMC8, MARK3

Targets supported by HITS-CLIP, PAR-CLIP (5):
CDK6, H3-3B, SLC38A2, TRIP11, YOD1

Targets supported by PAR-CLIP (90):
FMNL3, MAMLD1, ENO1, TOP1, FOXK1, RAP1GAP2, OAZ2, HCFC1, CCND1, CUX1, SYVN1, ZFAND5, SACK1H, CALM2, NUDT3, MKRN3, DCBLD2, BAG5, DNAJB2, ASXL2, LSM14A, BCAR1, GGA3, CD81, DICER1,
TRAM2, RPRD2, ATL2, NAP1L4, DDX6, PRDM1, SGO2, TGOLN2, PSMD2, KIF1B, VDAC3, ETV4, RNF139, SENP3, TNRC6B, TRRAP, OSBPL3, XRCC5, MT-ATP6, GZMK, PTTG1IP, SLC7A11, FADS2, ECPAS, CUL2,
TRIP10, PLCB3, RDH10, PIAS1, KLF10, DNAH7, PNMA1, VEZF1, TRAPPC10, GPAT4, NSD2, MYC, FLOT2, SAMSN1, TCF7L2, BMPR2, TCFL5, CNST, RPS20, SSRP1, ATP13A3, C5orf15, SLC25A17, PRR14L, FBXO3,
ENSG00000285253, BSCL2, TXNDC15, USP9X, TRAF3, FBXO8, PITPNM2, ZHX1, SMNDC1, HDAC7, ELK3, CSNK2A2, CNNM3, EIF4A2, FXR2

Targets supported by PAR-CLIP, qCLASH (1):
PABPC1

Targets supported by qCLASH (19):
- TNKS2 (tankyrase 2)
- MICU2 (mitochondrial calcium uptake 2)
- SF3B4 (splicing factor 3b subunit 4)
- HMGB2 (high mobility group box 2)
- PLEKHA5 (pleckstrin homology domain containing A5)
- TUBB4B (tubulin beta 4B class IVb)
- PCDH9 (protocadherin 9)
- MEX3D (mex-3 RNA binding family member D)
- UBE2O (ubiquitin conjugating enzyme E2 O)
- GARS1 (glycyl-tRNA synthetase 1)
- FTH1 (ferritin heavy chain 1)
- ALG3 (ALG3 alpha-1,3- mannosyltransferase)
- RPL18A (ribosomal protein L18a)
- UBE2N (ubiquitin conjugating enzyme E2 N)
- RNF114 (ring finger protein 114)
- PALM2AKAP2 (PALM2 and AKAP2 fusion)
- RPL14 (ribosomal protein L14)
- RICTOR (RPTOR independent companion of MTOR complex 2)
- PRKAG2 (protein kinase AMP-activated non-catalytic subunit gamma 2)
